proton channel activity
Sus scrofa, Gene Ontology annotations

Enables the facilitated diffusion of a hydrogen ion (by an energy-independent process) involving passage through a transmembrane aqueous pore or channel without evidence for a carrier-mediated mechanism.

Identifier: GO:0015252
Synonyms: hydrogen ion channel activity
Parent terms: is a monoatomic cation channel activity; is a proton transmembrane transporter activity
Child terms with annotated genes: voltage-gated proton channel activity (1); proton-transporting ATP synthase activity, rotational mechanism (18)
Aspect: molecular function
Evidence codes: IBA biological aspect of ancestor; IEA electronic annotation; ISS sequence or structural similarity

Genes annotated directly (6):
- ATP5MC1 (ATP synthase membrane subunit c locus 1): enables, IEA; ISS
- ATP6 (ATP synthase F0 subunit 6): enables, ISS
- OTOP1 (otopetrin 1): enables, IEA; IBA
- OTOP2 (otopetrin 2): enables, IEA; IBA
- OTOP3 (otopetrin 3): enables, IEA; IBA
- STING1 (stimulator of interferon response cGAMP interactor 1): enables, ISS; IEA

Genes annotated directly: enables, IEA (4):
- ASIC5 (acid sensing ion channel subunit family member 5)
- NOX5 (NADPH oxidase 5)
- SLC4A11 (solute carrier family 4 member 11)
- TMEM175 (transmembrane protein 175)

Further genes annotated to more specific terms (18):
ATP8, A0A287BQK5, ATP5F1B, A0A287BN31, ATP5F1A, ATP5F1D, K7GS22, ATP5ME, A0A287A2B0, A0A8D0RAI5, ATP5F1C, HVCN1, ATP5PB, A0A287BMJ3, A0A8W4F7B9, A0A8W4FN03, ATP5PO, F1SMF9
